Organism: Homo sapiens
Source: ChIP-Atlas target genes
Method: ChIP-seq peaks within 1 kb of the transcription start site, averaged over public experiments; at most 1,000 genes are listed

Genes ranked by mean peak score (1000):
WDR74, TTI2, POLDIP3, STX16, TACO1, TRIP4, WASHC2C, ALKBH3, FAM227B, DTWD1, TBC1D19, SIRT4, H4C15, H4C14, H4C3, GTF3C3, ALG10B, H4C12, H4C11, COX16, WDR36, WASHC2A, NUF2, SEC22B, RPS7,
H1-2, DMAP1, CORO1C, NME1-NME2, NME1, CDK5RAP1, FRA10AC1, DDIT4, INTS12, GSTCD, MTRNR2L2, AAR2, SNRPB2, C12orf57, MRPL44, DDX18, SMG8, ZNF391, OPA1, MTRNR2L8, MED23, DSTYK, LAMP1, ZNFX1, USPL1,
HMGB1, MRPL16, MNAT1, NDUFAF5, ESF1, RPL37, FUS, MRPL39, H1-4, ZNF165, MRPS31, RBBP5, H2BC17, H2AC17, TRDMT1, TAMM41, H3C2, UBE4A, NUP214, CDC16, AARS2, TOP3B, TVP23B, MRPS23, VTA1,
NMBR, MAT2A, HEXIM1, PRDX1, METTL2A, PSMD6, DCLRE1B, AP4B1, IFTAP, HEXA, KANSL3, CCZ1B, DCAF10, KDM3B, WDR24, H4C5, ALG10, MRPS18C, HELQ, LDAH, H4C2, WDR11, ADARB1, HTR5A, H2AC19,
H2AC18, DHX40, PEX3, ADAT2, FTL, MRPL53, NOL11, KLHL20, ZNF570, ZNF569, NOL7, STAT3, IPO4, VPS33A, TMEM242, NPAS4, NEURL2, CTSA, ARL14EP, PMPCB, AP5Z1, HNRNPH1, LRRC37A3, SRSF7, GTF2H2,
TUBD1, RPS6KB1, ATP5MC2, NDUFAF1, NDUFS3, KBTBD4, JUNB, ARL6IP1, SF3A3, DYNLRB2, H2BC8, H2AC8, CSTPP1, SRFBP1, TSLIG3B, SUMF1, BMS1, RAD54L2, GTF2H2C_2, ZBTB4, POLR2A, MTERF1, KXD1, PNP, TPRKB,
EIF2D, DHRS2, AP3S2, SPOCD1, SAR1B, ALG1, EXD2, CCNC, PAFAH2, SSBP1, INTS5, IER5, UCHL5, RO60, IRF9, H4C4, PRMT5, CSTF1, AURKA, SLC24A1, INTS14, GTF2H2C, MFF, H3-3B, FXN,
SPRYD7, KCNJ15, BBS1, SRSF2, MFSD11, LRRC59, TEFM, ZNF335, TPK1, COPS7B, C8orf33, MRPL40, HIRA, TRMO, GDF15, MTIF2, TSFM, PLEKHM3, POLR2D, H2BC4, H2AC6, ZNF212, DHRS13, SLC35B1, SLC30A6,
EIF4A3, POLR3E, DPY19L4, RBSN, CPPED1, ZSCAN22, ZNF23, MRPL3, PPP6C, NXF1, RANBP2, TOB1, PDE11A, BSDC1, ID2, NUP107, PPM1H, DRG2, CTNNB1, GET4, H2BC21, H2AC21, H2AC20, BTG1, TMA16,
USP30, MRPS14, DNAJC2, IFT38, ZNF609, RAB5IF, MFAP3, FAM114A2, DDX1, CALM2, SLC33A1, ZNF721, PIGG, THUMPD1, DCP1A, EIF3E, CCDC59, RAB18, SLC38A2, MED4, EIF3F, DTD1, RPS20, SIKE1, MRPL21,
IGHMBP2, AGK, ITGB3BP, EFCAB7, UQCC6, POLR2J3, COMMD2, H2BC11, H2AC11, ZNF461, ZC3HC1, SECISBP2L, CSDE1, H4C8, OSBPL8, EEF1A1, SLC25A21, BNIP1, COMMD4, WDR70, TMEM41A, ZNF579, CETN3, TEX14, RAD51C,
FAM133B, RARS1, MTF2, METTL9, COIL, EIF1AD, BANF1, TTC14, HMGN4, CCAR2, KAT5, IQSEC3, STX18, SLC25A51, DUS2, DDX28, POLR2C, NDUFB7, ID1, TRMT61B, HIPK1, GTPBP10, RNF43, CHCHD2, ADRM1,
RABGGTA, DNAJC25-GNG10, DNAJC25, ATP5MC3, PPIP5K2, GIN1, NMNAT1, LZIC, PSMD9, HPD, UBB, SF3B6, FAM228B, WASHC5, TAF1C, NSMCE2, INTS2, NCOA3, RPL27, ZNF205, TCTN3, PRPF18, PSMC1, MTMR9, AP4E1,
ALKBH2, SNRPB, NUFIP2, TTC4, DVL2, UBOX5, PBLD, HNRNPH3, FASTKD5, ZSCAN30, SMARCD2, NAGPA, KDM2A, KLHL12, AGGF1, RRP15, GADD45A, ABT1, UTP3, KRR1, PTPN4, RPS6, ATP6V0D1, KDM1A, ILF3,
SCNM1, LYSMD1, GFM1, CEP120, TMEM208, RBM45, FBXL9P, JRK, LSG1, MRPL19, SCAF11, MOB4, SNRPC, RPTOR, CRB1, RPS14, POLR1F, TUBB4B, TSEN15, RPL15, NKIRAS1, GLUL, SLC29A3, RTEL1, UBE2Q1,
NR1H3, EXOSC6, ACP2, LSM5, INTS6, PSMD12, CITED2, MRPS33, COMMD9, SPOP, AQR, H2BC12, H2AC12, RPL38, PCK2, ZNF26, NUP54, INO80C, ZNF221, NDUFS4, LAMTOR5, DNAJC24, DCDC1, MDP1, EIF2B3,
ZMPSTE24, KPNB1, AHCY, RPS3, KDM3A, AMDHD2, DDX19A, LOC101928764, ATG16L1, TMEM170A, NOP16, HIGD2A, DIP2B, GALK2, COPS2, RBM28, GORASP2, EEF2K, C10orf88, SLC25A32, DCAF13, LZTFL1, NET1, PIP4P1, PIGL,
ZNF843, NABP1, LRP12, MCOLN1, VPS25, OSCAR, NDUFA3, SPNS1, IFT56, TMEM248, FBXO34, APPBP2, CALM1, HMGCR, H2BC5, CCN2, LONP2, ABCC11, DTD2, BRIP1, ZNF268, SNRPE, MITD1, ANGEL1, RPL5,
C18orf21, BRD2, SELENOH, RNF216, ZNF292, VIRMA, SEM1, CYCS, CLNS1A, FEM1C, SLC44A1, H3C15, H3C14, SNRPD1, DCUN1D5, SVIP, MBIP, YARS1, TTC5, S100PBP, CRBN, RINT1, SHF, RPLP1, ZNG1E,
UTP11, RUVBL1, SREK1IP1, SAV1, CWC27, CCDC174, TBX2, CCNL1, HSP90AA1, GOT2, NUP153, CCT8, TRAF7, MARCHF8, HEATR5A, CCDC88A, XRRA1, SPCS2, NDUFA12, WTAP, SOD2, RSL24D1, FBXO38, MCCC1, PARL,
IER3, TPD52L2, TOR1AIP1, PDE4A, MRPL1, MKRN2, TMEM101, WDR48, TTC32, SCN11A, NGDN, SRSF1, RFC1, CHST12, RABGAP1, PIKFYVE, TIGD1, RPL10A, POLR3B, EIF4E2, CLPB, SNAI1, MAGOHB, GTF2H3, EIF2B1,
DPP8, CEP350, BCAS3, USP15, POLE4, HNRNPA1L2, UGDH, SOS1, FAM53C, CDC25C, SUPT7L, SLC4A1AP, ANAPC5, PET117, KAT14, TRIM37, H2BC13, H2AC13, PABPN1, NDUFC2-KCTD14, NDUFC2, CFAP418, BRF2, ZC3H10, GRPEL2,
FAF1, RTF2, ZNF286A, PDSS2, BOD1L1, PCBP2, PSMF1, TIGD6, RMDN2, HMGXB3, HUS1, IGFBP1, SLC37A4, LRIF1, FAM149B1, ECD, C17orf75, HAPSTR1, COMMD1, PPIG, LAS1L, SNF8, ERCC4, TRIAP1, POLG,
PPP1R3D, NRL, FAM217B, UQCC1, COX7A2, SCFD1, XKR9, LACTB2, DNAJC19, EIF4G2, ZNG1C, SDHAF3, COASY, PRPF38B, MRPS24, TXNIP, KCTD5, NAA20, CSKMT, C11orf98, TOMM6, FANCL, SAP18, PIP4P2, PFDN4,
MMADHC, MARCHF7, BCAS2, POMP, NOC3L, GINS3, SRSF5, SMIM12, ZSCAN25, DHX8, YTHDC1, LUC7L2, KDM8, FMC1-LUC7L2, RHOB, H2AX, GTF2H4, EIF5A2, UBE2Z, TTLL11, CCDC107, MRPS35, CYB5B, ZNF248, DPP9,
SNX30, PSMB4, ACOX3, NRBF2, FAM220A, STK38L, NSUN5, VPS13B, ITPR1, RPS13, RPL28, RPF1, TOX4, RAB2B, OSGEP, NUS1, MTOR, MANBAL, APEX1, NR1H2, GTPBP4, SPHK2, RPL18, TUT1, ZFP30,
SCAND1, NLRX1, SMG7, PRPF6, EIF1, ZSCAN9, RIF1, PRPF4, CDC26, CCDC124, MRPL58, LOC100289561, FEM1B, PRKCE, AMBRA1, SH2B1, XKR7, XRN2, TFPT, PRPF31, RBIS, HEMK2, UBXN4, SRRT, NDUFAF3,
DALRD3, SLC35A3, CWC25, NSA2, GFM2, EPRS1, RRN3, NSG2, EBAG9, VPS52, USP8, TNPO1, RPS18, SRP54, RPL26L1, PMPCA, ENTR1, UBFD1, RPRD1A, EARS2, C19orf53, ATR, TRIM25, STXBP3, HINT3,
DENND4A, MRPS17, PPM1D, KNL1, KIZ, EEFSEC, NFE2L2, IDH3B, TRIM46, TRAF6, RTTN, RAG1, MRPL33, KRTCAP2, FZD1, RBM48, PNPLA8, PEX1, METTL2B, ARNT, YJU2, TTPAL, HIBCH, H3C10, TRMT10C,
MRPS30, HSP90AB1, SGO1, MBTPS2, HEATR1, BOLA1, TRMT44, NDUFS7, FBXO31, LPIN3, OSBPL7, STMP1, RTN4, PSMB7, DUSP11, TINF2, SRSF3, VAC14, UBE2L3, SRSF10, NFKBIZ, ZNG1F, POLR3D, YWHAQ, KAT6A,
SIRT5, UFL1, NHLRC1, ZBTB40, TMEM183A, RPL31, FANCD2, SACK1D, ANP32E, SECISBP2, NUTM1, NOP10, MRPS21, ZCWPW1, TUBA1B, MEPCE, BTBD10, MICU1, FRG1, H3C3, ARL15, SF3B5, NCBP2AS2, NCBP2, C16orf46,
THAP10, NUP62, LRRC49, IL4I1, ATF5, ZNF770, RUSF1, RPS27, PPA2, ADPRHL1, ZC3H6, MTMR6, ANKRD46, UGP2, NFYC, CEP15, ZDHHC12, PRRC2C, BLOC1S1, PPP4R3B, LYPLAL1, ATXN3, ZNF622, SAMD4B, PRRG2,
PCOTH, NOSIP, MIPEP, BCDIN3D, SMIM30, SEC14L1, NIP7, COG8, MPHOSPH10, MKS1, MCEE, FOXN2, ERLIN2, ECHDC1, IFT70A, MED13, IST1, RPS15A, RMND1, CDKL3, DCPH1, NEMF, MEIS1, LMTK2, LARS2,
TAF13, FASTKD1, CCDC86, SRRM3, PARP2, CHD8, NAT10, ETFDH, CLN3, C4orf46, SHFL, MRPL55, UTP23, RPS29, MRPL10, LRRC46, UBC, SCO1, NOL8, CENPP, ADPRM, VMP1, THUMPD3, PTRH2, NCEH1,
SNAP47, PNPT1, NOP58, JMJD4, SKP1, TTC33, PLCB1, MFSD1, DEPP1, KIF16B, VPS29, RAD9B, DUS1L, TRIB1, LEMD2, TSSC4, TAS1R1, RSRC1, NOL9, CLK1, ATG5, RPS3A, PIGF, HECTD1, HEATR6,
FN1, CRIPT, ZNF547, TRAPPC2B, GRN, DRAP1, C11orf68, APTX, SLCO4C1, FAM162A, ERCC6L2, CDIPT, MIX23, SCAND3, BRK1, TMEM267, C12orf43, BANP, TMEM186, RABGEF1, PMM2, GPHRA, EFTUD2, DNAAF19, ARID2,
YME1L1, NCAM2, GUF1, YIPF2, TIMM29, RBBP8NL, TJP3, DDX46, TATDN1, TAF3, NDUFB9, FOXJ3, EEF1AKMT4-ECE2, EEF1AKMT4, ALG3, ZNF250, EIF4A2, SAAL1, ZKSCAN1, UBL7, MYLIP, CLTC, ANKRD36C, RPL37A, PCNP,
STMN1, RPL13A, CDC42BPG, BDP1, RAB3C, TATDN3, NSL1, AP1G1, CENPW, WDR4, TRMT5, SLC38A6, PCNX4, PAXBP1, DNAH14, RPS8, RPL22L1, MMUT, CENPQ, ARHGEF12, ZBTB45, RC3H2, NUP93, CGRRF1, IMPACT,
FMO4, DPY30, ZNF528, TMEM161B, TDP2, ACOT13, MAP3K13, HAGH, FITM2, FAHD1, BAIAP2, ZNF3, ZBED11, RIPOR3, NUDT15, TCERG1, UTP25, NSFL1C, ZNF501, TDRKH, RBM12B, MOCS3, DPM1, ATXN2L, SNX17,
RAD23A, FDXACB1, EIF2B4, CHMP7, CCDC90B, CFAP68, THAP5, DNAJB9, TFRC, ZC3H15, RPL13, DYM, PPP6R1, AP3M2, PDCD6, ATXN7L2, TMEM222, RPL32, RETSAT, UGGT1, SNAPC5, SH3GL1, ZNF133, TRAPPC8, P4HA1

Factor: CBX1 (chromobox 1)
